# calcium ion binding (GO:0005509)

Organism: Caenorhabditis elegans
Source: WormEnrichr library GO Molecular Function GeneRIF
Set type: genes linked to the term through PubMed papers that mention both

Genes (16):
- del-10 (Degenerin-like protein del-10)
- egl-19 (Voltage-dependent L-type calcium channel subunit alpha)
- gtl-1 (TRPM SLOG domain-containing protein)
- shn-1 (Protein shank)
- nca-2 (Ion transport domain-containing protein)
- gon-2 (LSDAT_euk domain-containing protein;Transient receptor potential channel)
- mec-2 (Band 7 domain-containing protein;Mechanosensory protein 2)
- dop-3 (Dopamine receptor 3)
- hsp-16.1 (Heat shock protein Hsp-16.1/Hsp-16.11)
- grk-2 (G protein-coupled receptor kinase 2)
- ocr-2 (Ion transport domain-containing protein)
- slo-2 (RCK N-terminal domain-containing protein)
- mcu-1 (Calcium uniporter protein, mitochondrial)
- hmg-1.2 (High mobility group protein 1.2)
- crh-1 (CREB homolog crh-1)
- crn-4 (3'-5' exonuclease crn-4)
